Transcription factor: ZNF177 (zinc finger protein 177)
Organism: Homo sapiens
Source: ChEA3 tissue library, brain
Content: genes co-expressed with the factor in samples of this tissue

Co-expressed genes (300):
ZNF559-ZNF177, CNOT7, SSR1, EXPH5, CTD-2343P13.1, AC126544.4, TMLHE, BTF3P14, MC4R, RDH16, EFCAB3, OR7E155P, CLEC4E, RP1-76C18.1, CBX5, SNTN, CSNK1A1, INSL6, MIS12, PON3, CFAP69, BCLAF1, LRRC39, VNN3P, RP11-113D6.10,
KCNJ13, CTD-2576D5.3, AKR1B15, CLPS, RP13-228J13.5, SIN3A, LINC02898, TBC1D32, SCUBE3, ARMS2, EYA3, SIRPB1, DCTN4, STMN1, CTPS2, UGT2A1, NNT, NBPF14, NBPF10, MORF4L1, MIER1, SET, RP11-572P18.1, FASTKD3, SRSF6,
RP11-762H8.2, OGA, LIPG, LCLAT1, TBCCD1, PIAS3, RRM1, SARNP, STRN3, ZNF286A, SLC35F2, THOC2, TGIF1, CTTN, LRRN3, DRC10, LDHB, MYF6, RP11-42L13.3, RP11-515E23.1, S100PBP, ANKRD10, RP11-526A4.1, LSM12, POTEC,
SNCAIP, RP11-368J21.3, TRIM26, SRSF10, AC073143.1, BLK, SCART1, PDCD4, PAX6, VDAC3, PRAMEF31P, PRKD3, PPP1CB, NAT8B, ACSM2A, SDHAP2, PAFAH1B2, RP11-630D6.1, CHMP1B2P, SNRPGP10, ZNF559, EIF4E, POU2F3, RPS29P6, PSMB5,
TPTE2P3, MEFV, ZNF286B, SGCE, AP002962.1, WEE1, PCDHGA1, TECRL, BNIP3L, OR10B1P, ZFHX4, PPP1R2C, DCLRE1C, RP11-115A15.2, C3orf62, HTN3, RP11-268I9.1, SULT1C4, TMEM33, RBBP4P1, COX6CP14, PARP15, ZNF518B, MTPAP, ZNF284,
AGPS-DT, WDR19, HTRA4, DDX5, MCTP2, PPWD1, MASP1, RNFT2, CTD-2554C21.2, ACOX2, PSMA2, ANXA8, F2RL3, TFAP2C, TUBA1A, PINLYP, SOX9, LDHAL6CP, TMEM41B, SAR1A, VTI1BP4, SBNO1, EYS, TPI1, XRRA1,
PIEZO1P2, C3orf70, SULT1C5P, GHRL, MAP3K1, GSTO2, RP11-93I21.2, SLC35F1, AGO1, HSPE1-MOB4, CTD-2353N24.1, FNIP1, CHP1, C1orf56, TAF7L, NHSL1, VPS35, RP11-458D21.5, PTP4A1P4, RP11-12P19.2, SUMO2P3, DYNAP, MCM3, ARID2, KLF8,
CFAP45, PRR5L, ARGFXP2, ANKLE1, CASP2, OLR1, RP4-635E18.9, C6orf62, POGZ, SPDYE2, GJD4, SDCBP, UGT1A1, TMEM236, RAD51AP1, RPL7, TMPRSS5, DNAJC19P6, DNAJB13, RP1-3E10.2, RP11-647O20.1, SGPL1, KCNA7, LYL1, MT-CYB,
ZFP90, UFSP2, PDE9A, HMSD, DPYSL2, THRAP3, DFFBP1, GLCCI1, FOXI3, MARCKS, ASB13, CNOT9, SPATA31C1, STAG3L1, NRM, RP11-805L22.2, CDH12P2, SRGAP2B, LDHAL6A, UBE2G1, ADH4, WTAP, PAICS, PCMTD1, NDC80,
SRGAP2C, ADNP, KLC3, MYO1F, CHRM5, UFC1, G3BP1, RBPJ, ENO1, ZNF2, LY9, PDE6A, MRPL42, ADGRE1, IDH1, TMEM154, COLEC11, SEMA3A, ZNF585A, PSMD5, PSMA4, CEACAM1, FABP5P7, HSD17B7, ARF6,
RFX2, RP11-44F14.1, LRATD1, GPN1, TLK1, FBXO48, PTPN7, RRAGD, SLC30A7, RP11-317N8.4, SLC35A5, RP11-386I23.1, CTD-2206N4.4, TMPRSS11B, PATE4, ZNF93, RNF217, CFAP107, RP4-657E11.10, MMP20, SNRPGP17, IGDCC4, TMPRSS4, DCUN1D4, ITGB8,
RSBN1, KIR3DX1, METTL3, ANKRD20A19P, THUMPD1, OTOA, AC109486.1, AC008072.1, G6PC1, SLC47A1, TOB1, MDM4, ALG10B, CPSF3, SRSF3, BZW1, RP11-85D18.1, C4orf36, RP11-460G11.2, MCOLN3, HMGB1P7, PLEKHH2, KIF20B, EXOC3L2, SLC22A25
